mef
Homo sapiens, Harmonizome dataset GeneRIF Biological Term Annotations

Set type: biological term
Association: gene-biological term associations from literature-supported statements describing functions of genes
Measurement: association by literature curation

Genes (11):
CXCL8 DEFB4A ELF1 ELF4 GADD45A LYZ MAB21L1 MAPK8 PTH SUMO1 SUMO2
